Compounds and their targets, Probes & Drugs
Organism: Homo sapiens

PD005786: HMOX1 (biochemical pActivity 5.55)
OB 24 hydrochloride: HMOX1 (biochemical pActivity 5.72)
ASP-8731: HMOX1 (biochemical pActivity 5.85)
Iso-RS-21607: HMOX1 (biochemical pActivity 6.48); CYP51A1 (biochemical pActivity 6.93); HMOX2 (biochemical pActivity 5.1)
Heme Oxygenase-1-IN-1: HMOX1 (biochemical pActivity 6.6)
PD040718: HMOX1 (inhibitor)
Biliverdine IX Alpha: HMOX1 (inhibitor)
PD124864: HMOX1 (inhibitor)
compound 1 [PMID: 16821802]: HMOX1 (inhibitor; biochemical pActivity 5.82); HMOX2 (inhibitor)
PD242439: HMOX2 (biochemical pActivity 4.5)
AZALANSTAT: HMOX2 (biochemical pActivity 5.1); HMOX1 (biochemical pActivity 6.48)
PD129260: HMOX2 (biochemical pActivity 5.16); HMOX1 (biochemical pActivity 6.13)
PD004690: HMPREF1071_03408 (inhibitor; covalent)
PD193773: HMPREF1071_03408 (inhibitor; covalent)
PD193727: HN (inhibitor; covalent)
NORLEUCINE: HNF1A (inhibitor)
HNF4 agonist 1: HNF4A (agonist; biochemical pActivity 7.04; cellular pActivity 8.22); HNF4G (agonist; biochemical pActivity 7.77; cellular pActivity 7.77)
BI 6015: HNF4A (antagonist)
BRD-K28456706: HNF4A (cellular pActivity 5.89)
Trichloroacetaldehyde: HNL (inhibitor; covalent)
PD236440: HPD (biochemical pActivity 4.14)
PD180702: HPD (biochemical pActivity 4.75)
PD179752: HPD (biochemical pActivity 4.93)
Leptospermone: HPD (biochemical pActivity 4.93)
PD180265: HPD (biochemical pActivity 4.95)
PD180269: HPD (biochemical pActivity 4.95)
(4-Hydroxy-phenoxy)-acetic acid: HPD (biochemical pActivity 5.22)
PD180425: HPD (biochemical pActivity 5.22)
PD179757: HPD (biochemical pActivity 5.43)
PD179750: HPD (biochemical pActivity 6.12)
PD179720: HPD (biochemical pActivity 6.25)
PD179725: HPD (biochemical pActivity 6.3)
SULCOTRIONE: HPD (biochemical pActivity 6.6)
PD179764: HPD (biochemical pActivity 6.8)
PD004574: HPD (biochemical pActivity 7.4)
MESOTRIONE: HPD (biochemical pActivity 7.43)
TEMBOTRIONE: HPD (biochemical pActivity 7.89)
DAS869: HPD (biochemical pActivity 8.15)
NITISINONE: HPD (inhibitor; biochemical pActivity 7.43; drug target)
WAY-601613: HPGD (biochemical pActivity 4.4); MAPT (biochemical pActivity 4.78); ALDH1A1 (biochemical pActivity 4.6)
